delayed circadian behavior phase
Mus musculus, Mouse Genome Informatics, Mammalian Phenotype annotations of single-gene genotypes

decrease in the phase relationship between a temporal synchronizing event (such as light cycle) and a behavioral phase reference point of an animal (such as activity onset)

Identifier: MP:0020475
Synonyms: delayed circadian behaviour phase; increased circadian behavior phase delay; increased circadian behaviour phase delay
Parent terms: is a abnormal circadian behavior phase

Genes whose perturbation gives this phenotype (12):
- Ngb (neuroglobin): Ngb<tm1.2Geno>/Ngb<tm1.2Geno> PMID:22496809
- Crx (cone-rod homeobox): Crx<tm1Clc>/Crx<tm1Clc> PMID:10581037
- Per2 (period circadian clock 2): Per2<M1Btlr>/Per2<M1Btlr>
- Adcyap1r1 (adenylate cyclase activating polypeptide 1 receptor 1): Adcyap1r1<tm1Bbt>/Adcyap1r1<tm1Bbt> PMID:11425915
- Usp2 (ubiquitin specific peptidase 2): Usp2<tm1.1Bjc>/Usp2<tm1.1Bjc> PMID:21966515
- Naglu (alpha-N-acetylglucosaminidase (Sanfilippo disease IIIB)): Naglu<tm1Efn>/Naglu<tm1Efn> PMID:17712420
- Fbxl3 (F-box and leucine-rich repeat protein 3): Fbxl3<m1Btlr>/Fbxl3<m1Btlr>
- Bmal1 (basic helix-loop-helix ARNT like 1): Bmal1<tm1Bra>/Bmal1<+> PMID:21966515
- Bhlhe40 (basic helix-loop-helix family, member e40): Bhlhe40<tm1Tan>/Bhlhe40<tm1Tan> PMID:18648504
- Bhlhe41 (basic helix-loop-helix family, member e41): Bhlhe41<tm1Mjro>/Bhlhe41<tm1Mjro> PMID:18648504
- Phlpp1 (PH domain and leucine rich repeat protein phosphatase 1): Phlpp1<tm1.1Saco>/Phlpp1<tm1.1Saco> PMID:20080691
- Play36: Play36/Play36<+> PMID:15248865
